# JRK (Jrk helix-turn-helix protein)

Organism: Homo sapiens
Source: ChEA3 tissue library, muscle
Content: genes co-expressed with the factor in samples of this tissue

Co-expressed genes (300):
LIMD1, HEATR4, CCDC200, RP11-252A24.2, GHRL, SPAAR, ADAM20P1, NFATC3, HAPSTR1, NUMA1, DNAJB13, AF011889.5, RP11-141C7.2, SIGLEC11, ZP3RP, BP-2189O9.2, ACKR5, EIF4ENIF1, GTF2IP12, SDHAP1, CSPG4P11, RCL1, AGAP5, PDPK2P, HCG27,
OR5BK1P, LINC00431, RP11-236F9.2, RP13-33H18.1, CCDC180, AC130709.1, RP11-885B4.2, GPR79P, CSPG4P10, TAF1, KCNJ13, RP11-100G15.12, MRPS6P2, PPP2R2D, RP11-574K11.31, RP11-815J4.6, GRIFIN, RP11-23J9.7, HMGN2P35, RP11-574E24.3, RP11-84A14.6, CAPN3, TRMT44, KRT18P12, SLC71A3P,
BMS1P2, TBC1D14, PKD1L3, CTC-250P20.2, PRSS51, RP11-686G8.1, BP-2171C21.2, FDPSP7, OR5BT1P, SPDYE18, SPTLC1P1, DRC11L, SNX18P2, HMGN2P20, CASP8AP2, CCDC196, AC005154.7, PARGP1, AC243587.1, HMGN2P5, ZNF778, RP11-433C9.3, ZC3H10, RP11-508N22.9, CD99P1,
SIGLEC6, RP4-803A2.2, DIS3L2, AC129778.2, CYP4A26P, TPTEP1, AC005176.2, ENPP7P2, ZBTB32, PDZK1P1, PIK3R6, SIGLEC22P, MKRN3, AC004381.8, RP11-74M13.5, LINC00674, PFN1P3, MGAM2, RP3-465N24.5, KIF28P, GJB4, AGAP13P, AC007283.4, HMGN2P27, RP11-346J10.2,
CTC-479C5.6, ANKRD62P1, MT1X, C3orf85, IGHE, AC027682.1, ANTXRLP1, HNRNPA1P76, CTD-2285G11.1, C20orf204, CROCCP3, RP11-613H2.1, RP11-106M3.2, RP11-343C2.9, IL2RA, LMAN1L, RP11-15B24.3, RP11-206L10.8, RNASE2, TMEM247, REG3A, RP11-741G21.1, SPINK7, UOX, RP11-478C6.2,
NYAP2, RP5-937E21.8, RP11-403I13.4, TCL1B, AC025263.3, GS1-600G8.4, AC092835.2, SRD5A2, CYP4F2, RP11-343C2.7, RP11-402G3.5, UGT2B7, AC003958.1, KRT41P, SAA2-SAA4, CEACAM20, ADAP2, OR2A1, RP11-131M6.1, XX-FW81066F1.2, ANTXRL, CPLX3, TANGO6, CICP14, RP11-69H7.2,
GLUD1P6, AP000347.2, RP11-848G14.2, RNASE7, PPP1R2P1, RNF186, MRPL35P3, RP11-474N8.9, MS4A15, ZNF518A, RP11-6L6.2, MUC22, GIMD1, PPP1R2, KIZ, CEP164P1, HOXA6, AC002429.5, RP11-1223D19.2, CTD-2666L21.1, FAM25A, HSFY2, ENPP7P3, CLEC20A, PSPC1P1,
RP11-1221G12.2, OR5H5P, RP11-586K12.13, DEFB109B, PGA4, ATXN3L, WHR1B, ACSM4, RNY4P13, RP11-192N10.2, ENPP7P4, VPS11, TDH, PGBD4P3, FAM25BP, RP11-294C11.9, RP11-322N21.2, KIAA0040, SPDYE15, AC009120.3, PDXDC1, C11orf97, CYP2G1P, HLA-DRB6, RP11-466P24.5,
RP11-368J21.3, TAS2R12P, NBPF5P, SIGLEC16, RP11-382B18.5, ADRB3, TM4SF19, OR4N2, RRN3P2, RP11-73B2.6, SNX18P26, RP11-403I13.9, NR2E3, RP11-505K9.4, TIRAP, SEC16B, RP11-55J15.2, OOSP1, CC2D2B, OR7E101P, PARP4P3, RP11-141C7.5, RP11-403P17.5, RCC1L, RP11-440I14.4,
MCM3AP, NPM1P23, RP11-353N4.5, HCG22, RAB40AL, ANKRD20A17P, FCGR1A, HSD3B1, FAM91A3P, ACR, XXBAC-BPG32J3.20, KRTAP5-2, AP005242.1, CTD-2547E10.6, UBE2Q2P1, TRIM26BP, RP11-697N18.3, DEFB131A, SFTA2, RP11-96C23.11, AC144568.4, SCIMP, SUGT1, AC005779.2, AC090958.5,
PPP1R2P2, AP002884.2, ESRRAP2, SLC16A6P1, RP11-407P15.1, RP4-614O4.11, FAM187B2P, POLR1HASP, RP11-795F19.5, RP11-166N6.3, CSPG4P5, IMPA1P1, CARD14, LDC1P, SUGT1P3, CTD-2313N18.7, LILRA3, TRGV2, POLDIP2, PFN1P4, YTHDF3, AC007389.1, SEPTIN14P19, OR4A40P, C3orf86P,
GRAMD4P2, RAB44, RP11-262H14.11, BEND3P3, RP13-228J13.10, TMEM238L, ZNF969P, RP11-213G2.1, XXBAC-BPG181B23.6, SEPTIN7P6, RP5-1173I20.1, CTC-295J13.3, PRSS2, DPPA2P4, NME2P1, RP11-274B21.13, EEF1DP2, RP11-335G20.7, PPIEL, ALPP, UBE2Q2P6, H3P4, SAA2, CHRNB2, RP11-294C11.11
